Organism: Homo sapiens
Source: DisGeNET, all sources
Class: Disease or Syndrome

Score 0.3 or more (17):
PTH, VDR, RUNX2, EPO, NOS3, TNFRSF11B, SPP1, BMP2, FLT1, ICAM1, KDR, MGP, SGK1, SPARC, TGFB1, TGFBR1, VCAM1

Score 0.1 to 0.3 (11):
FGF23 AGER EDN1 MSTN AGL ALPL ANGPT2 HNRNPD NOS2 PTK2 TH

Score below 0.1, mostly text-mined (82):
- IL6 (interleukin 6)
- MEN1 (menin 1)
- APOE (apolipoprotein E)
- TNF (tumor necrosis factor)
- KL (klotho)
- HPT (hypoparathyroidism)
- LEP (leptin)
- PON1 (paraoxonase 1)
- PTX3 (pentraxin 3)
- VEGFA (vascular endothelial growth factor A)
- COL18A1 (collagen type XVIII alpha 1 chain)
- AGT (angiotensinogen)
- ALB (albumin)
- ALPP (alkaline phosphatase, placental)
- ANGPT1 (angiopoietin 1)
- APOA1 (apolipoprotein A1)
- FAS (Fas cell surface death receptor)
- ARG1 (arginase 1)
- ATHS (atherosclerosis susceptibility (lipoprotein associated))
- B2M (beta-2-microglobulin)
- CFB (complement factor B)
- BMP7 (bone morphogenetic protein 7)
- BTF3P11 (basic transcription factor 3 pseudogene 11)
- CRP (C-reactive protein)
- CTNNB1 (catenin beta 1)
- ACE (angiotensin I converting enzyme)
- DECR1 (2,4-dienoyl-CoA reductase 1)
- DLX5 (distal-less homeobox 5)
- EGFR (epidermal growth factor receptor)
- STX2 (syntaxin 2)
- FCGR3A (Fc gamma receptor IIIa)
- FCGR3B (Fc gamma receptor IIIb)
- FGF2 (fibroblast growth factor 2)
- GPT (glutamic--pyruvic transaminase)
- HLA-DRB1 (major histocompatibility complex, class II, DR beta 1)
- HMOX1 (heme oxygenase 1)
- IL2 (interleukin 2)
- IL15 (interleukin 15)
- KRT1 (keratin 1)
- MB (myoglobin)
- MBL2 (mannose binding lectin 2)
- MC4R (melanocortin 4 receptor)
- MMP2 (matrix metallopeptidase 2)
- MMP9 (matrix metallopeptidase 9)
- MPO (myeloperoxidase)
- MTHFR (methylenetetrahydrofolate reductase)
- NOTCH1 (notch receptor 1)
- PRKCA (protein kinase C alpha)
- PROC (protein C, inactivator of coagulation factors Va and VIIIa)
- PROS1 (protein S)
- PTH1R (parathyroid hormone 1 receptor)
- REN (renin)
- RET (ret proto-oncogene)
- SLC2A1 (solute carrier family 2 member 1)
- SLC20A2 (solute carrier family 20 member 2)
- SLPI (secretory leukocyte peptidase inhibitor)
- STAT5A (signal transducer and activator of transcription 5A)
- STAT5B (signal transducer and activator of transcription 5B)
- ADAM17 (ADAM metallopeptidase domain 17)
- TEK (TEK receptor tyrosine kinase)
- TPMT (thiopurine S-methyltransferase)
- TRPC6 (transient receptor potential cation channel subfamily C member 6)
- PLA2G7 (phospholipase A2 group VII)
- AOC3 (amine oxidase copper containing 3)
- CCN4 (cellular communication network factor 4)
- GCM2 (GCM transcription factor 2)
- KEAP1 (kelch like ECH associated protein 1)
- GDF11 (growth differentiation factor 11)
- CITED2 (Cbp/p300 interacting transactivator with ED-rich tail 2)
- CCL27 (C-C motif chemokine ligand 27)
- ATRNL1 (attractin like 1)
- PDLIM3 (PDZ and LIM domain 3)
- ADIPOR1 (adiponectin receptor 1)
- GHRL (ghrelin and obestatin prepropeptide)
- DYM (dymeclin)
- NAT10 (N-acetyltransferase 10)
- ASRGL1 (asparaginase and isoaspartyl peptidase 1)
- MYOCD (myocardin)
- MIR142 (microRNA 142)
- MIR204 (microRNA 204)
- MIR21 (microRNA 21)
- RN7SL263P (RNA, 7SL, cytoplasmic 263, pseudogene)

Disease: Uremia
UMLS: C0041948
